Organism: Homo sapiens
Source: Harmonizome dataset ENCODE Transcription Factor Binding Site Profiles (part 2 of 2)
Set type: transcription factor binding site profile
Association: gene-transcription factor binding site profile associations by binding of transcription factor near transcription start site of gene in cell line
Measurement: transcription factor DNA-binding by ChIP-seq

Genes, continued:
MIR4472-2, MIR4478, MIR449A, MIR449B, MIR449C, MIR4503, MIR4505, MIR4513, MIR4521, MIR454, MIR4651, MIR4658, MIR4663, MIR4665, MIR4666A, MIR4674, MIR4698, MIR4707, MIR4741, MIR4747, MIR4754, MIR4757, MIR4761, MIR4767, MIR4795,
MIR548D1, MIR548H2, MIR548H4, MIR554, MIR563, MIR589, MIR592, MIR602, MIR623, MIR638, MIR639, MIR651, MIR759, MIR760, MIR762, MIR933, MIR99AHG, MIRLET7I, MIS12, MIS18BP1, MISP, MKNK2, MKRN2, MKS1, MLH1,
MLLT11, MLXIP, MLXIPL, MMP15, MMP19, MMP2, MNT, MOB1A, MOB2, MOCS2, MOCS3, MON1A, MON1B, MORC2, MORF4L2, MORN4, MORN5, MOSMO, MOSPD2, MOSPD3, MPG, MPP3, MPV17, MPV17L2, MRC2,
MREG, MRFAP1L1, MROH2B, MROH8, MRPL22, MRPL3, MRPL37, MRPL38, MRPL44, MRPL46, MRPL50, MRPL51, MRPL55, MRPL57, MRPS11, MRPS12, MRPS15, MRPS16, MRPS21, MRPS24, MRPS30, MRPS31, MRTFB, MS4A8, MSANTD3-TMEFF1,
MSL1, MSL2, MSMO1, MSRB1, MT1B, MT1F, MTARC2, MTF1, MTF2, MTG2, MTHFD1L, MTHFD2, MTMR2, MTO1, MTR, MTRR, MTTP, MUC2, MXD1, MYC, MYF6, MYH10, MYH9, MYL6, MYL6B,
MYLK3, MYNN, MYO10, MYO9A, MYOCD, MYOM1, MYORG, MYPOP, MYZAP, N4BP2L2, N4BP3, NAA25, NAA30, NAA38, NAA50, NAA80, NAAA, NAALADL2, NAB1, NAB2, NABP1, NACA, NADK, NADK2, NAMPT,
NANOS2, NAPA, NARS1, NARS2, NAT8, NAT8B, NAT9, NBEAL1, NBR1, NBR2, NCAPD2, NCAPH2, NCBP2, NCCRP1, NCEH1, NCK1, NCOA3, NCOA5, NCOA7, NCR3LG1, NCS1, NDFIP1, NDRG1, NDUFA1, NDUFA11,
NDUFA12, NDUFA8, NDUFAF7, NDUFB11, NDUFB6, NDUFS4, NDUFS5, NDUFS7, NEAT1, NECAP1, NEDD4L, NEK7, NEK9, NEMF, NEU1, NEU3, NFE2L1, NFE2L2, NFIA, NFIB, NFIL3, NFKBIA, NFKBIB, NFKBIL1, NFX1,
NGDN, NHP2, NHS, NIF3L1, NIM1K, NINJ1, NIPA2, NIPAL3, NISCH, NIT1, NME1, NME1-NME2, NMI, NMNAT1, NMRAL2P, NMT1, NNMT, NOL11, NOLC1, NOP10, NOP14-AS1, NOP58, NOS1AP, NOTCH1, NPHP3,
NPHP3-ACAD11, NPHP3-AS1, NPY1R, NPY4R, NQO2, NR1D1, NR1D2, NR1H2, NR2C2, NR2F2, NR4A3, NRAD1, NRAS, NRDC, NSDHL, NSMCE1, NSMCE2, NSMCE3, NSUN4, NSUN5, NSUN6, NT5DC3, NTAN1, NTNG1, NUDCD2,
NUDT16L2P, NUDT3, NUDT4, NUDT4B, NUDT5, NUDT7, NUMB, NUP153, NUP35, NUP58, NUP98, NUPR1, NUSAP1, NWD1, NXF1, NXT2, OAZ1, OBI1, OCEL1, OCRL, ODAD4, ODF2, ODR4, OGA, OGDH,
OGFOD2, OGT, OIP5, OLMALINC, OLR1, OPLAH, OPN3, OR8J3, ORC1, ORMDL2, OSBPL11, OSBPL1A, OSCP1, OSER1, OSGIN2, OSMR, OSTCP1, OTUD5, OTUD6B, OTUD7B, OTULINL, OVOL2, OXNAD1, OXSR1, P2RX4,
P2RY8, P4HA3, P4HB, P4HTM, PA2G4P4, PABPC1L, PABPN1, PACRG, PACRGL, PACSIN2, PAF1, PAFAH2, PAK1, PALMD, PALS1, PANK1, PAQR7, PARD6A, PARM1, PARN, PARP1, PARP8, PARVA, PATJ, PATL1,
PBLD, PBOV1, PBX1, PC, PCBP1, PCBP1-AS1, PCBP2, PCCB, PCDH15, PCDH20, PCDHA11, PCDHA7, PCDHB13, PCDHGA2, PCDHGA5, PCDHGB4, PCF11, PCGF1, PCGF6, PCK2, PCNA, PCNX1, PCNX3, PCNX4, PCSK4,
PDAP1, PDCD4, PDE3B, PDGFRA, PDK1, PDLIM7, PDP2, PDS5A, PDS5B, PDSS1, PDXK, PDZK1, PEAK1, PEF1, PELO, PELP1, PER1, PER3, PERP, PEX13, PEX16, PEX19, PEX3, PFAS, PFDN2,
PFN1, PGAP2, PGC, PGK1, PGLYRP4, PGM1, PHACTR3, PHB2, PHC3, PHF13, PHF21A, PHF8, PHGDH, PHIP, PHLDB1, PHLPP1, PHOSPHO2, PHOSPHO2-KLHL23, PHPT1, PI4K2A, PIGC, PIGU, PIK3R2, PIM3, PIP4P1,
PIP5K1A, PIP5K1B, PIP5KL1, PITHD1, PITRM1, PITX1, PIWIL2, PIWIL3, PKD2L2, PKM, PKNOX1, PLA2G15, PLA2G4B, PLAUR, PLCB1, PLCL1, PLCXD1, PLD1, PLD3, PLD5, PLEKHA7, PLEKHF2, PLEKHG2, PLEKHG7, PLEKHH3,
PLEKHJ1, PLIN4, PLK3, PLK4, PLPP6, PLRG1, PLSCR1, PLTP, PLXDC2, PLXNA2, PLXNB1, PMAIP1, PMM1, PMPCB, PNLDC1, PNMA2, PNMA5, PNN, PNP, PNPLA2, PNPLA8, PNPT1, POC1A, POFUT3, POGZ,
POLD3, POLE3, POLG, POLI, POLQ, POLR1F, POLR1H, POLR2B, POLR2K, POLR3B, POLR3D, POLR3E, POLR3GL, POR, POT1, PPARD, PPARGC1B, PPFIBP1, PPIF, PPIG, PPIL3, PPIL4, PPL, PPM1B, PPM1K,
PPOX, PPP1CB, PPP1R12B, PPP1R15A, PPP1R15B, PPP1R3D, PPP1R42, PPP2R5A, PPP2R5E, PPP3CA, PPP3CA-DT, PPP5C, PPP6R1, PPRC1, PRAF2, PRC1, PRCP, PRDX4, PRDX5, PRDX6, PRELID1, PREPL, PRICKLE1, PRKAA1, PRKAB1,
PRKACA, PRKAR2B, PRKN, PRKRIP1, PRLR, PRMT3, PRMT5, PRMT9, PROKR2, PRPF3, PRPF38A, PRPF38B, PRPF8, PRR13, PRR14, PRR15, PRR23C, PRR5-ARHGAP8, PRR7, PRRC1, PRRG4, PRSS22, PRSS41, PRXL2A, PSENEN,
PSMA1, PSMA3-AS1, PSMB1, PSMB3, PSMB4, PSMB5, PSMC2, PSMD12, PSMD3, PSMD5, PSMD7, PSMD8, PSMD9, PSME4, PSMG3, PSPC1, PSTK, PTCD1, PTEN, PTENP1, PTGER1, PTGER4, PTGR1, PTGS2, PTHLH,
PTP4A1, PTP4A2, PTPA, PTPN11, PTPN12, PTPRG, PTPRU, PTRH2, PTTG1IP, PTX3, PURB, PUS10, PUS7L, PUSL1, PVT1, PWWP2A, PXT1, PYCR1, PYCR2, PYROXD1, QNG1, QPCTL, QRFPR, QTRT2, R3HDM1,
RAB1A, RAB20, RAB24, RAB25, RAB2A, RAB30, RAB33B, RAB34, RAB39B, RAB3IP, RAB5A, RAB5B, RAB5IF, RAB6A, RAB7A, RABAC1, RABEPK, RABGEF1, RABIF, RACK1, RAD1, RAD21, RAD21-AS1, RAD23B, RAD51,
RAD51C, RAD9B, RALGAPA2, RAN, RANBP10, RANGAP1, RARA, RARRES1, RASAL1, RASAL2, RASEF, RASGEF1B, RASGRP4, RASSF8, RASSF9, RB1CC1, RBBP5, RBBP8, RBBP8NL, RBL1, RBL2, RBM10, RBM3, RBM39, RBM4,
RBM42, RBM43, RBM45, RBM7, RBM8A, RBMX, RBPJ, RBPMS, RC3H2, RCBTB2, RCC2, RCN1, RDH11, RDH12, RDH16, RDX, REEP3, REEP6, REV3L, REXO4, RFX2, RFXAP, RGL3, RGMB, RHBDD1,
RHBDD2, RHBDD3, RHCG, RHEB, RHNO1, RHOD, RHOQ, RHOT2, RHPN1, RHPN1-AS1, RIBC1, RIIAD1, RILPL2, RIN2, RIOK3, RIOX1, RIOX2, RIPK2, RLIG1, RNASE2CP, RNASE4, RND1, RND2, RND3, RNF113A,
RNF114, RNF130, RNF135, RNF139, RNF145, RNF149, RNF168, RNF182, RNF185, RNF19A, RNF20, RNF39, RNF40, RNF41, RNF43, RNF44, RNF7, RNFT2, RNU11, RNU4ATAC, RNU6ATAC, RO60, ROCK2, ROPN1B, RORC,
RP2, RPA3, RPF2, RPIA, RPL10A, RPL13, RPL13A, RPL13AP5, RPL19, RPL21, RPL21P28, RPL23, RPL23A, RPL24, RPL26, RPL31, RPL32, RPL34, RPL35A, RPL41, RPL6, RPL7L1, RPL9, RPN1, RPN2,
RPP25L, RPRD1A, RPRD2, RPS10P7, RPS13, RPS19BP1, RPS20, RPS24, RPS27, RPS3A, RPS4X, RPS5, RPS6KB2, RPS9, RPSA2, RPTOR, RRAGB, RRAS, RRBP1, RRP36, RSL24D1, RSPO1, RSRC1, RSRC2, RSRP1,
RSU1, RTN3, RTN4RL1, RTRAF, RUBCN, RUNX1-IT1, RUNX3, RUSF1, RUVBL1, RUVBL2, RWDD1, RWDD4, RYBP, RYK, RYR2, S100A11, S100A12, S100A13, S100A14, S100A8, S100A9, S100P, S100PBP, SACK1A, SALL4,
SAMM50, SARM1, SARNP, SARS1, SARS2, SASH1, SAT1, SBDSP1, SBF2, SBNO1, SBSPON, SCAF1, SCAMP4, SCAND3, SCARB1, SCARNA2, SCARNA27, SCARNA6, SCD, SCGB2A1, SCIN, SCLT1, SCMH1, SCML4, SCN4A,
SCNM1, SCRT1, SDCCAG8, SDHAF1, SDR39U1, SDR9C7, SEC14L4, SEC16A, SEC22B, SEC23A, SEC24A, SEC61A1, SEC61G, SEC62, SEC63, SECISBP2, SEH1L, SELENBP1, SELENOH, SEMA3C, SEMA4B, SEMA4C, SEMA6A, SENP7, SEPHS1,
SEPHS2, SEPTIN12, SEPTIN2, SEPTIN7, SERINC3, SERINC4, SERPINA3, SERPINB1, SERPINB8, SERPINF1, SESN2, SESTD1, SET, SETD3, SETD4, SETD5, SETD7, SF3A2, SF3A3, SF3B4, SFPQ, SFR1, SFT2D2, SFTPC, SFTPD,
SGK3, SGO2, SGPP1, SGPP2, SGTA, SH2B2, SH2D3A, SH3BP2, SH3GL1, SH3KBP1, SH3RF1, SHBG, SHC1, SHC3, SHC4, SHE, SHH, SHISA9, SHMT2, SHQ1, SHTN1, SIAE, SIAH2, SIAH3, SIGLEC16,
SIGLEC5, SIK1, SIN3A, SINHCAF, SIRT2, SIRT4, SIT1, SIX1, SIX5, SKA1, SKA3, SKIC3, SKIC8, SKIL, SLC11A2, SLC15A2, SLC16A6, SLC16A9, SLC17A2, SLC17A5, SLC19A2, SLC1A3, SLC1A4, SLC22A15, SLC22A31,
SLC22A4, SLC22A5, SLC23A1, SLC23A2, SLC25A12, SLC25A15, SLC25A16, SLC25A20, SLC25A21, SLC25A23, SLC25A24, SLC25A28, SLC25A29, SLC25A3, SLC25A33, SLC25A35, SLC25A36, SLC25A4, SLC27A4, SLC29A1, SLC2A11, SLC2A4, SLC2A4RG, SLC30A9, SLC33A1,
SLC35A1, SLC35A5, SLC35D1, SLC36A4, SLC38A1, SLC38A12, SLC38A2, SLC39A13, SLC39A14, SLC39A6, SLC40A1, SLC41A3, SLC43A2, SLC45A4, SLC46A3, SLC49A3, SLC49A4, SLC4A10, SLC4A1AP, SLC5A6, SLC67A1-AS, SLC6A14, SLC6A9, SLC7A1, SLC7A11,
SLC7A5, SLC7A6, SLC9A1, SLC9B1, SLC9C1, SLCO6A1, SLF1, SLF2, SLIT3, SLPI, SLTM, SLX9, SMAD1, SMAD6, SMAD7, SMARCA1, SMARCA2, SMARCA5, SMARCAD1, SMARCD2, SMC1A, SMC5, SMCP, SMG7, SMG7-AS1,
SMG8, SMIM13, SMIM14, SMIM29, SMIM5, SMOC1, SMYD2, SNAI2, SNAPC5, SNHG11, SNHG15, SNHG29, SNHG32, SNORA11B, SNORA21, SNORA27, SNORA48, SNORA50C, SNORA67, SNORA71E, SNORA74B, SNORA7A, SNORA81, SNORA84, SNORA9,
SNORD104, SNORD12, SNORD12B, SNORD12C, SNORD19, SNORD1C, SNORD2, SNORD37, SNORD42B, SNORD45B, SNORD48, SNORD49A, SNORD49B, SNORD52, SNORD54, SNORD58C, SNORD61, SNORD67, SNORD68, SNORD72, SNORD95, SNORD96A, SNRNP200, SNRPB2, SNRPD2,
SNRPD3, SNRPE, SNTA1, SNTB2, SNX10, SNX12, SNX17, SNX21, SNX24, SNX27, SNX3, SNX31, SNX33, SOAT1, SOCS2, SOD2, SOHLH1, SORCS1, SOS2, SOX17, SP2, SP4, SPA17, SPAG5, SPAG5-AS1,
SPAG9, SPATA2, SPATA31G1, SPATA7, SPATC1L, SPATS2, SPEN, SPEN-AS1, SPI1, SPICE1, SPIN1, SPINK7, SPINT1, SPOCK2, SPOP, SPPL2A, SPR, SPRED1, SPRING1, SPRR1B, SPRTN, SPRY3, SPRY4, SPTBN4, SPTSSB,
SPX, SQOR, SREBF1, SREBF2, SREK1, SRGAP1, SRI, SRRM1, SRSF3, SSBP1, SSR4P1, SSX5, SSX7, ST3GAL1, ST3GAL5, ST3GAL6, ST7L, STAMBP, STARD10, STAT1, STAT3, STAT6, STAU2, STC1, STC2,
STEAP4, STK17A, STK3, STK32A, STK32C, STK38L, STK40, STMN1, STMP1, STOM, STPG1, STRIP1, STS, STT3B, STX16, STX16-NPEPL1, STX17, STXBP2, SUCLG1, SUGP2, SULT1C2, SULT1E1, SULT2B1, SUMF2, SUMO2,
SUN2, SUPT7L, SURF6, SWSAP1, SWT1, SYBU, SYCE1L, SYF2, SYNCRIP, SYNGR1, SYNGR3, SYNJ2BP, SYNJ2BP-COX16, SYNPO2, SYT11, SYT13, SZRD1, TAB2, TAC4, TACC3, TACO1, TADA1, TAF13, TAF1D, TAFA2,
TAFA5, TARBP2, TARM1, TARP, TARS1, TAS2R40, TAX1BP1, TBC1D12, TBC1D13, TBC1D17, TBC1D24, TBC1D25, TBC1D2B, TBC1D7, TBC1D9, TBCC, TBCCD1, TBK1, TBL1X, TBL3, TBP, TBX3, TBXA2R, TCERG1, TCF12,
TCF3, TCHHL1, TCN1, TDP1, TDP2, TDRD10, TDRD9, TDRG1, TECR, TENT2, TENT4A, TENT5A, TERC, TESK1, TESK2, TET1, TEX14, TEX2, TEX264, TEX28, TEX9, TFAP2A, TFAP4, TFB1M, TFB2M,
TFE3, TFF1, TFIP11, TGM5, THRSP, THYN1, TIA1, TICRR, TIGD2, TIMM10, TIMM13, TIMM22, TIMM44, TINAGL1, TINCR, TIRAP, TJP2, TKTL1, TLCD2, TLCD4-RWDD3, TLNRD1, TLR6, TM2D1, TM2D2, TM4SF4,
TM9SF3, TMBIM4, TMCO6, TMED10, TMED2, TMED5, TMEM101, TMEM114, TMEM116, TMEM123, TMEM126A, TMEM129, TMEM135, TMEM140, TMEM147, TMEM14B, TMEM14C, TMEM150A, TMEM154, TMEM167A, TMEM168, TMEM170A, TMEM18, TMEM205, TMEM222,
TMEM237, TMEM242, TMEM267, TMEM268, TMEM33, TMEM64, TMEM69, TMEM88, TMEM9, TMPRSS11E, TMPRSS11F, TMPRSS13, TMPRSS4, TMSB4X, TMTC2, TMUB2, TMX1, TNFAIP3, TNFAIP6, TNFRSF1A, TNFSF15, TNFSF4, TNIK, TNNC1, TNPO2,
TNRC18, TOM1L1, TOM1L2, TOMM5, TOP1, TOPORS, TOR1A, TOR1AIP2, TP53RK, TP63, TPD52L1, TPD52L2, TPK1, TPM3, TPR, TPRA1, TPT1, TRABD, TRAF3IP2-AS1, TRAPPC11, TRAPPC12, TRAPPC14, TRAPPC2B, TRAPPC5, TRAPPC6A,
TRAPPC9, TREM1, TRIAP1, TRIB1, TRIB2, TRIL, TRIM11, TRIM15, TRIM25, TRIM32, TRIM38, TRIM46, TRIM56, TRIM7, TRIM8, TRIP10, TRIQK, TRMT10A, TRMT10B, TRMT11, TRMT112, TRMT1L, TRMT44, TRMT61B, TRPM2,
TRPM6, TRPM7, TRPS1, TRRAP, TRUB1, TSC22D2, TSEN15, TSFM, TSG101, TSKU, TSN, TSNAXIP1, TSPAN13, TSPAN31, TSPAN33, TSPAN5, TSPO, TSSC4, TTC1, TTC14, TTC19, TTC21B, TTC22, TTC39A, TTC39B,
TTC9C, TTYH2, TUBA1A, TUBB6, TUBE1, TUG1, TUSC2, TUT4, TXLNG, TXNDC11, TXNDC12, TXNDC16, TXNDC17, TXNDC9, TYW1, TYW1B, U2AF1L4, UACA, UAP1, UAP1L1, UBA52, UBAC2, UBAC2-AS1, UBALD1, UBALD2,
UBAP1, UBB, UBC, UBE2B, UBE2D4, UBE2E1, UBE2E2, UBE2F, UBE2F-SCLY, UBE2I, UBE2J1, UBE2L6, UBE2V2, UBE4A, UBL7, UBLCP1, UBN2, UBQLN1, UBR1, UBR4, UBTF, UBXN1, UBXN10, UCHL5, UCK2,
UGP2, UGT1A6, UGT2B15, UIMC1, ULBP1, UNC13A, UNC13D, UNC50, UNC79, UNKL, UPP1, UQCC4, UQCRB, UQCRFS1, URB1, URB1-DT, URGCP, USP1, USP2, USP22, USP3, USP36, USP43, USP46, USP47,
USP49, USP54, USP6NL, USP9X, USPL1, UTP23, UXS1, VAMP1, VAMP8, VAX2, VBP1, VHL, VLDLR, VMAC, VMP1, VNN3P, VPS26C, VPS29, VPS37A, VPS37B, VPS45, VPS4B, VPS50, VPS9D1, VSIG10,
VTN, VTRNA1-1, VTRNA1-2, VWA3B, VWC2L, WARS1, WASF1, WASHC3, WASHC5, WASL, WBP2, WBP4, WDFY3, WDFY3-AS2, WDPCP, WDR11, WDR25, WDR36, WDR5, WDR59, WDR7, WDR74, WDR81, WDR89, WFDC3,
WHAMM, WIPI1, WRNIP1, WWC2, WWC2-AS2, WWP1, WWTR1-AS1, XBP1, XG, XGY2, XKR8, XPOT, XRCC2, XRCC4, XRCC5, XRN1, XRN2, XYLB, YAP1, YARS1, YBX3, YIF1B, YME1L1, YPEL2, YPEL5,
YTHDC1, YWHAB, YWHAG, ZBED3, ZBTB1, ZBTB10, ZBTB11, ZBTB2, ZBTB21, ZBTB24, ZBTB25, ZBTB44, ZBTB5, ZBTB7A, ZC2HC1A, ZC3H10, ZC3H11D, ZC3H12C, ZC3H4, ZC3HAV1, ZCCHC3, ZCCHC8, ZDHHC3, ZEB1, ZEB1-AS1,
ZFAND1, ZFAND3, ZFAND4, ZFAS1, ZFP14, ZFP2, ZFP36L1, ZFP36L2, ZFP69B, ZFP91, ZFP91-CNTF, ZGRF1, ZHX2, ZMAT1, ZMAT2, ZMPSTE24, ZNF114, ZNF14, ZNF148, ZNF155, ZNF180, ZNF181, ZNF189, ZNF208, ZNF22,
ZNF22-AS1, ZNF221, ZNF222, ZNF23, ZNF230, ZNF234, ZNF24, ZNF25, ZNF268, ZNF274, ZNF276, ZNF280A, ZNF302, ZNF335, ZNF33A, ZNF33B, ZNF362, ZNF384, ZNF391, ZNF394, ZNF404, ZNF414, ZNF429, ZNF436, ZNF436-AS1,
ZNF439, ZNF44, ZNF444, ZNF460, ZNF461, ZNF479, ZNF484, ZNF486, ZNF487, ZNF507, ZNF510, ZNF547, ZNF548, ZNF566, ZNF568, ZNF57, ZNF571, ZNF573, ZNF575, ZNF595, ZNF598, ZNF616, ZNF638, ZNF639, ZNF641,
ZNF669, ZNF695, ZNF700, ZNF706, ZNF718, ZNF726, ZNF727, ZNF736, ZNF750, ZNF766, ZNF767P, ZNF778, ZNF799, ZNF804A, ZNF805, ZNF81, ZNF816, ZNF816-ZNF321P, ZNF821, ZNF829, ZNF831, ZNFX1, ZNHIT2, ZNRF1, ZPBP,
ZRANB2, ZRANB3, ZSCAN18, ZSWIM7

Gene set: CEBPB_MCF-7_hg19_1
